PMC3193940__F2
Homo sapiens, Harmonizome dataset PFOCR Pathway Figure Associations 2024

An array of cellular stressors can perturb the folding environment in the endoplasmic reticulum (ER) leading to unfolded or misfolded protein (Pathway Figure Optical Character Recognition, )

Study: PMC3193940
Link: https://pfocr.wikipathways.org/figures/PMC3193940__F2.html
Set type: pathway
Association: protein-pathway associations extracted from figures in published literature
Measurement: association by literature curation

Genes (7):
- ATF4 (activating transcription factor 4)
- ATF6 (activating transcription factor 6)
- BCL2 (BCL2 apoptosis regulator)
- EIF2A (eukaryotic translation initiation factor 2A)
- RCAN1 (regulator of calcineurin 1)
- TRAF2 (TNF receptor associated factor 2)
- XBP1 (X-box binding protein 1)
